Disease: spermatogenic failure 1
Species: Mus musculus
Database: Alliance of Genome Resources disease annotations
Description: A spermatogenic failure that is characterized by autosomal recessive inheritance of spermatogenic failure resulting from meiotic defects.
Identifier: DOID:0070188
Synonyms: oligochiasmatic infertility; oligochiasmic infertility; oligosynaptic infertility; SPGF1
Parent terms: is a spermatogenic failure
Evidence codes: IEA electronic annotation

Associated genes (1):
- Sycp2 (synaptonemal complex protein 2): implicated via orthology, IEA based on SYCP2 (Hsa)
